Organism: Drosophila melanogaster
Source: TFLink, small-scale evidence

Targets (1):
- ftz-f1 (ftz transcription factor 1): DNase I footprinting,inferred by curator [ORegAnno,REDfly]; PMID 20965965, 9165123, 26578589

Transcription factor: Hr3 (Hormone receptor 3)
